Gene set: MP_ABNORMAL_RETINA_INNER_NUCLEAR_LAYER_THICKNESS
Species: Mus musculus
Database: MSigDB 2026.2.Mm, Mammalian Phenotype Ontology
Description: anomaly in the thickness of the retinal layer that contains the cell bodies of bipolar, horizontal, and amacrine cells
Exact source: MP:0011996

Members (48):
Apoe, Asrgl1, Atoh7, Barhl2, Bhlhe22, Bmp4, C3ar1, Clcn7, Dscam, Fkrp, Fscn2, Gnat1, Hkdc1, Lama1, Large1, Lgr4, Lhfpl2, Lrit3, Mab21l1, Mcoln1, Mdm1, Ncam1, Nmnat1, Nphp4, Nr2e1,
Otx2, Pfdn5, Pomgnt1, Pou4f2, Ppt1, Prdm13, Prom1, Prph2, Rho, Rorb, Rpl24, Sema4a, Sirt6, Sod1, Sod2, Stk38, Stra6, Syne2, Taco1, Ten1, Tgfbi, Tmem138, Trim2
